# Winter Depression

Organism: Homo sapiens
Source: Harmonizome dataset DisGeNET Gene-Disease Associations
Set type: disease
Association: gene-disease associations curated from genetic association studies
Measurement: genetic association by data aggregation from genome-wide association and other genetic association studies

Genes (9):
CLOCK, CRY1, CRY2, NMU, NPAS2, NR1D1, PER2, RORA, RORB

Link: https://www.disgenet.org/browser/0/1/0/C0871610
